Organism: Homo sapiens
Source: GeneSigDB
Tissue: Stem Cell
Study organism: Human
Platform: Agilent_HumanGenome
Source paper: PMID 16868257, Table11

Genes (40):
CXCR6, S100B, DNAJC1, FCGBP, LAG3, IL18RAP, ST8SIA1, SAP30, TNFAIP3, KRT72, IL4I1, TRAT1, GZMK, S100A11, PRMT2, ACTN1, IL18R1, KLRB1, MAL, GPR183, WIPF1, SNRK, SLAMF1, EPHA4, CREM,
LEF1, RGS2, BEX3, PCSK5, PACSIN1, PSTPIP1, RGS1, CCR5, ITGB1, IFI44, BHLHE40, ALOX5AP, DUSP10, KLHL3, CEBPD

Signature: StemCell_Fann06_44genes
Table 1. Differentially expressed genes in memory and naive CD8+ T cells* * Selected differentially expressed genes in memory and naive CD8+ T cells are presented (the complete list of genes and transcripts can be found in Table S3). † Based on the expression changes after activation  genes are divided into 2 groups: (1) differences are maintained at 16 and 72 hours designated as M-1 or N-1  and (2) differences are decreased at 16 and 72 hours designated as M-2 and N-2  where M indicates memory cell and N indicates naive cell.
